Gene list: astrocytoma; brain neoplasms
Species: Homo sapiens
Database: Harmonizome dataset GAD Gene-Disease Associations
Description: disease cluster belonging to disease group cancer (Genetic Association Database)
Set type: disease
Association: gene-disease associations curated from genetic association studies
Measurement: genetic association by data aggregation from genome-wide association and other genetic association studies

Genes (11):
MMP3, BRAF, PIK3CA, IDH2, EGFR, IDH1, TP53, GSTM1, GSTT1, GSTP1, MMP7
